Organism: Homo sapiens
Source: Human Phenotype Ontology gene annotations

Genes with this phenotype in their diseases (1):
- RET (ret proto-oncogene): multiple endocrine neoplasia type 2A (OMIM:171400)

Phenotype: Cutaneous lichen amyloidosis
Lichen amyloidosis presents with multiple localized or rarely generalized, hyperpigmented grouped papules with a predilection for the shins, calves, ankles, and dorsa of the feet and thighs.
Identifier: HP:0032346
Parent terms: is a Cutaneous amyloidosis
